Organism: Mus musculus
Source: miEAA, GO Annotations indirect mature

microRNAs (1):
- mmu-miR-487b-3p

microRNA set: positive regulation of CD86 production (GO:0150142)
